# negative regulation of response to stimulus

Organism: Homo sapiens
Source: Harmonizome dataset GO Biological Process Annotations 2015
Set type: biological process

Any process that stops, prevents, or reduces the frequency, rate or extent of a response to a stimulus. Response to stimulus is a change in state or activity of a cell or an organism (in terms of movement, secretion, enzyme production, gene expression, etc.) as a result of a stimulus. (Gene Ontology, GO_0048585)

Genes (1187):
A2M, ABL1, ABL2, ABR, ACAA2, ACKR3, ACOD1, ACP5, ACVR1, ADA, ADAM17, ADAMTS12, ADAMTS18, ADAMTSL2, ADAR, ADCYAP1, ADGRA2, ADH7, ADIPOQ, ADORA1, ADRA1A, ADRA2A, ADRB2, ADRB3, AGT,
AGTR2, AHSG, AIDA, AIF1, AJUBA, AKAP10, AKT1, AKT1S1, ALOX12, ALOX15, AMBP, AMER1, AMER2, AMHR2, ANGPT1, ANGPT2, ANKRD26, ANKRD6, ANXA2, AP2A1, AP2A2, AP2B1, AP2M1, AP2S1, APC,
APC2, APCDD1, APCS, APOA1, APOA2, APOD, APOE, APOH, AR, ARAP3, ARHGAP24, ARHGAP35, ARHGEF1, ARHGEF11, ARHGEF12, ARHGEF2, ARHGEF7, ARRB2, ARRDC3, ASH1L, ASPN, ASXL1, ATF4, ATP2B4, ATXN1,
ATXN7, AVP, AXIN1, AXIN2, BAG5, BAMBI, BANK1, BARX1, BAX, BBS2, BBS4, BCDIN3D, BCL2, BCL2A1, BCL2L1, BCL2L10, BCL2L12, BCL2L2, BCL6, BCL9L, BCR, BDKRB2, BECN2, BEND6, BICC1,
BICD1, BIRC6, BMAL1, BMF, BMP2, BMP4, BMP5, BMP7, BMPER, BPIFB1, BRAP, BRCA1, BST2, BTRC, C1QBP, C1QL4, C1QTNF1, C1QTNF12, C1QTNF3, C4BPA, C4BPB, C5, C5AR2, CACTIN, CALCRL,
CALR, CARD19, CARD8, CARTPT, CASK, CASP8, CAV1, CAV2, CAV3, CAVIN3, CBL, CBLB, CBLC, CBY1, CCAR2, CCDC22, CCK, CCL2, CCL5, CCND1, CCR2, CD109, CD276, CD300A, CD34,
CD3E, CD44, CD46, CD55, CD59, CD74, CDC34, CDC42, CDH1, CDH2, CDK6, CDKN2D, CER1, CFLAR, CHAC1, CHD8, CHID1, CHMP4A, CHMP4B, CHP1, CHRD, CHRDL1, CHRDL2, CHST11, CIB1,
CIDEA, CILP, CISH, CITED1, CLN3, CLOCK, CLTA, CLU, CMYA5, CNKSR3, CNMD, CNOT1, CNOT2, CNOT9, CNR2, COL2A1, COL3A1, CPB2, CR1, CREB3, CREB3L1, CREBRF, CRH, CRHBP, CRHR1,
CRHR2, CRIPAK, CRIPTO, CRTC3, CRY1, CRY2, CSF2, CSK, CTH, CTHRC1, CTLA4, CTNNA1, CTNNA2, CTNNB1, CTNNBIP1, CTNND1, CTTN, CUL3, CX3CL1, CX3CR1, CXCL12, CXCL13, CXCL8, CYLD, CYP26A1,
CYP26B1, CYP26C1, CYP4F12, CYP4F2, CYP7B1, DAB1, DAB2, DAB2IP, DACT1, DACT2, DACT3, DAG1, DAND5, DAPK1, DDIT3, DDIT4, DDIT4L, DDX39B, DDX3X, DEFB114, DEPTOR, DGKZ, DHRS3, DHX58, DKK1,
DKK2, DKK3, DKK4, DLC1, DLG1, DLK1, DLK2, DLX1, DLX2, DNAJA1, DRAXIN, DRD1, DRD2, DRD3, DUSP1, DUSP10, DUSP14, DUSP16, DUSP18, DUSP19, DUSP2, DUSP21, DUSP22, DUSP26, DUSP3,
DUSP4, DUSP5, DUSP6, DUSP7, DUSP8, DUSP9, DVL1, DVL2, DVL3, DYRK1A, ECM1, EDN1, EGF, EGFL7, EGFR, EGR1, EID2, EIF2AK2, ELANE, ELAPOR1, ELF1, ELL3, ENPP1, EPHA2, EPHA4,
EPN1, EPO, EPS15, EPS15L1, ERBB3, ERRFI1, ESR1, ESR2, EYA1, EZH2, F11, F12, F2, F2RL1, FABP7, FAF1, FAIM2, FAM89B, FBN1, FBN2, FBP1, FBXW11, FBXW7, FCRL5, FCRLB,
FEM1A, FER, FFAR4, FGA, FGB, FGF10, FGF2, FGF9, FGFR3, FGG, FIGNL1, FKBP1B, FKTN, FLCN, FNIP1, FOXA2, FOXF1, FOXH1, FOXJ1, FOXM1, FOXO1, FOXO3, FOXP1, FOXP3, FRZB,
FST, FSTL3, FUZ, FXN, FYN, FZD1, FZD6, G2E3, G3BP1, G3BP2, GAS1, GAS6, GATA1, GATA2, GATA3, GBA1, GCG, GCLC, GCLM, GDF3, GDNF, GDPD5, GFRAL, GHRL, GHSR,
GIPR, GJA1, GLG1, GLI1, GLI3, GLIS2, GP1BA, GP5, GPC1, GPC3, GPD1L, GPER1, GPR161, GPR21, GPR37, GPR37L1, GPRASP1, GPS1, GPS2, GPX1, GPX2, GRB10, GRB2, GREM1, GREM2,
GRID2, GRIN1, GRIN3A, GRINA, GRK1, GRK2, GRK3, GRK4, GRK5, GRK6, GRK7, GRM5, GSC, GSK3A, GSK3B, GSTP1, HDAC1, HDAC2, HDAC3, HECW1, HERPUD1, HEY1, HEY2, HEYL, HGF,
HGS, HHEX, HHIP, HIC1, HIF1A, HIF1AN, HIGD1A, HIPK2, HIPK3, HLA-E, HLA-G, HLX, HMGA2, HMGB2, HMGCR, HMGXB4, HMOX1, HP, HRG, HSPA5, HSPB1, HTRA1, HTRA2, HTRA3, HTRA4,
HTT, HYAL2, HYOU1, ICAM1, IER3, IFI16, IFI6, IFIT1, IFNA2, IFNB1, IFNL1, IFT122, IFT54, IFT80, IGBP1, IGF1, IGF1R, IGFBP3, IGFBP5, IHH, IKBKG, IL10, IL12B, IL18BP, IL19,
IL1A, IL1B, IL1RN, IL2, IL20RB, IL22RA2, IL27RA, IL2RA, IL33, IL33R, IL36RN, IL4, IL4R, IL7, IL7R, ING2, INPP5K, INS, INVS, IRAK3, IRF3, IRF4, IRS1, ISL1, ITCH,
ITGA1, ITGA3, ITGA6, ITGAV, ITGB1, ITGB1BP1, ITPR1, IVNS1ABP, JAK3, KANK1, KANK2, KCTD11, KCTD13, KDM1A, KIF26A, KIF7, KLF4, KLHL12, KLK14, KLK8, KLKB1, KNG1, KREMEN2, KRT1, LATS1,
LATS2, LAX1, LDLRAD4, LECT2, LEF1, LEMD2, LEMD3, LEP, LEPROT, LGALS3, LGMN, LGR4, LIF, LILRB1, LIMD1, LITAF, LMBRD1, LMNA, LMO3, LPXN, LRP1, LRP4, LRP6, LRPAP1, LRRK2,
LTBP1, LTF, LYN, LZTS1, LZTS2, MAD2L2, MADD, MAGEA1, MAGI2, MAP2K5, MAP3K7, MAPK14, MAPK7, MAPK8IP1, MAPKAP1, MAPKAPK5, MARVELD3, MBIP, MC4R, MCC, MCL1, MDFI, MDM2, MECOM, MED12,
MEFV, MEIS3, MEN1, MESP1, MET, METRNL, MFN2, MGRN1, MICA, MICB, MIF, MISO1, MKKS, MLLT3, MMP26, MMP28, MMP3, MMP9, MMRN2, MNT, MPV17L, MRTFA, MSTN, MTMR4, MTOR,
MUC1, MUL1, MVK, MYADM, MYC, MYH9, MYOC, MZB1, NANOG, NANOS3, NCOA5, NCOR1, NDFIP1, NDRG2, NDRG4, NDUFA13, NDUFAF2, NDUFS3, NEDD4, NEDD4L, NENF, NEURL1, NEUROD1, NF1, NF2,
NFE2L2, NFKB1, NFKBIA, NFKBID, NFKBIL1, NGFR, NHERF1, NHERF2, NKD1, NKD2, NKX2-1, NKX2-5, NKX3-1, NLE1, NLK, NLRC3, NLRC5, NLRP12, NLRP3, NLRP6, NLRX1, NME5, NOC2L, NOD2, NODAL,
NOG, NOL3, NONO, NOS1, NOS3, NOTCH1, NPC1, NPFF, NPHP3, NPHP4, NPY2R, NR0B1, NR1D1, NR1H2, NR1H3, NR3C1, NRARP, NRBP2, NRP1, NRXN1, NT5E, NUAK1, NUAK2, NUMB, NUP62,
NXN, OFD1, OGA, OLFM4, ONECUT1, ONECUT2, OPA1, OPTN, OTUB1, OTUD7B, OTULIN, P2RX7, PADI2, PAFAH1B1, PAK1IP1, PAK5, PALM, PALM3, PAQR3, PARK7, PARL, PARPBP, PAWR, PBK, PBLD,
PCBP2, PCGF2, PDCD4, PDCD6, PDE3B, PDGFA, PDGFB, PDGFRA, PDPK1, PDX1, PEA15, PEG10, PELI3, PER1, PF4, PFDN5, PGAP2, PGLYRP1, PGLYRP2, PGLYRP3, PGLYRP4, PHACTR4, PHB1, PHB2, PHF14,
PHIP, PHLDA3, PHPT1, PIAS2, PID1, PIK3AP1, PIK3IP1, PIM3, PIN1, PINK1, PKHD1, PLAT, PLAU, PLAUR, PLCL2, PLEK, PLEKHA1, PLG, PLIN5, PLXNA3, PMEPA1, POLQ, PPARA, PPARD, PPARG,
PPEF2, PPIF, PPM1A, PPM1B, PPP1CA, PPP1CB, PPP1CC, PPP1R15A, PPP2CA, PPP2CB, PPP2R1A, PPP3CB, PRAME, PRAMEF1, PRAMEF15, PRAMEF16, PRAMEF17, PRAMEF2, PRAMEF22, PRAMEF6, PRDM1, PRDM14, PRDM16, PRELID1, PRICKLE1,
PRKAA1, PRKAA2, PRKACA, PRKACB, PRKCA, PRKCB, PRKCD, PRKCQ, PRKCZ, PRKG1, PRKN, PRNP, PROC, PROS1, PRR5L, PSEN1, PSEN2, PSMA1, PSMA2, PSMA3, PSMA4, PSMA5, PSMA6, PSMA7, PSMA8,
PSMB1, PSMB10, PSMB11, PSMB2, PSMB3, PSMB4, PSMB5, PSMB6, PSMB7, PSMB8, PSMB9, PSMC1, PSMC2, PSMC3, PSMC4, PSMC5, PSMC6, PSMD1, PSMD10, PSMD11, PSMD12, PSMD13, PSMD14, PSMD2, PSMD3,
PSMD4, PSMD5, PSMD6, PSMD7, PSMD8, PSMD9, PSME1, PSME2, PSME3, PSME4, PSMF1, PTCH1, PTCH2, PTEN, PTGER4, PTGIR, PTGIS, PTPN1, PTPN2, PTPN22, PTPN6, PTPRC, PTPRE, PTPRJ, PTPRO,
PTPRR, PXDN, PYCARD, PYCR1, QSOX1, RAB7A, RAB7B, RABGEF1, RACK1, RAF1, RANBP9, RAPGEF1, RASA1, RASA2, RASA3, RASA4, RASAL1, RASAL2, RASAL3, RASSF2, RB1, RB1CC1, RBX1, RC3H1, RELA,
RETN, RFFL, RFX4, RGS1, RGS10, RGS11, RGS12, RGS13, RGS14, RGS16, RGS17, RGS18, RGS19, RGS2, RGS20, RGS21, RGS22, RGS3, RGS4, RGS5, RGS6, RGS7, RGS7BP, RGS8, RGS9,
RGS9BP, RGSL1, RHOH, RIPK1, RITA1, RNF115, RNF126, RNF149, RNF169, RNF34, RNF43, ROBO1, ROBO2, ROR2, RORA, RPGRIP1L, RPH3AL, RPS19, RPS27A, RPS3, RPS6KA6, RPS6KB1, RRM2B, RRN3, RUNX2,
SAA1, SALL1, SALL3, SAMSN1, SCAI, SCFD1, SCG2, SCRT2, SCYL2, SDHAF2, SELENOS, SEMA3A, SEMA3F, SEMA5A, SENP2, SERPINB2, SERPINB3, SERPINB4, SERPINB9, SERPINC1, SERPINE1, SERPINE2, SERPINF1, SERPINF2, SERPING1,
SFRP1, SFRP2, SFRP4, SFRP5, SGMS1, SH3BP4, SH3GL2, SH3KBP1, SH3RF1, SHARPIN, SHH, SIAH2, SIGIRR, SIRT1, SIRT2, SIX3, SKI, SKIL, SKOR1, SKOR2, SLA2, SLC25A5, SLC35C1, SLC35F6, SLC6A3,
SLIT1, SLIT2, SLIT3, SMAD2, SMAD3, SMAD6, SMAD7, SMARCA4, SMPD1, SMURF1, SMURF2, SNAI1, SNAI2, SNCA, SNX13, SNX14, SNX25, SNX6, SOCS1, SOCS2, SOCS3, SOCS4, SOCS5, SOCS6, SOCS7,
SOD2, SORL1, SOST, SOSTDC1, SOX10, SOX17, SOX2, SOX9, SPART, SPINK1, SPINK5, SPP1, SPRED1, SPRED2, SPRED3, SPRY1, SPRY2, SPRY4, SPX, SRC, ST20, STAM, STAM2, STAMBP, STAT1,
STAT6, STK3, STK38, STK4, STMN3, STRADB, STRAP, STRN3, STUB1, SUFU, SULF1, SULF2, SYNGAP1, SYNJ2BP, SYVN1, TAF9, TAF9B, TAOK3, TARBP2, TAX1BP3, TBC1D10C, TBC1D7, TBX18, TBX20, TCF21,
TCF7L2, TEK, TERF2, TERT, TFAP2A, TFF2, TGFB1, TGFB1I1, TGFB2, TGFB3, TGFBR1, TGFBR2, TGFBR3, TGIF1, THBD, THBS1, THOC1, THOC5, THY1, TIGAR, TIMP2, TIPE1, TIPE2, TLE1, TLE2,
TLE5, TLR4, TLR9, TMBIM1, TMBIM6, TMEM127, TMEM161A, TMPRSS6, TNF, TNFAIP1, TNFAIP3, TNFAIP6, TNFRSF1A, TNFRSF1B, TNFSF4, TNIP1, TNIP3, TNK1, TNR, TOB1, TP53, TP73, TPT1, TRABD2A, TRABD2B,
TRAFD1, TRAIP, TRAP1, TRH, TRIAP1, TRIB1, TRIM27, TRIM32, TRIM33, TRIM38, TRIM40, TRIM59, TRIM67, TRIP12, TSC1, TSC2, TSKU, TSPAN6, TSPAN8, TULP3, TWIST1, TWSG1, TXN, TYRO3, UACA,
UBA52, UBASH3A, UBASH3B, UBB, UBC, UBE2B, UBR1, UBR2, UBR5, UCHL1, UCHL5, UCN, UCP2, ULK3, UNC5B, URI1, USP15, USP47, VASN, VDAC2, VNN1, VRK3, VSIR, VTN, VWC2,
VWC2L, WFS1, WIF1, WNK2, WNT1, WNT11, WNT3, WNT3A, WNT4, WNT5A, WNT5B, WNT7B, WNT9A, WTIP, WWC1, WWC2, WWC3, WWOX, WWTR1, XBP1, XCL1, XDH, XPO1, YAP1, YBX3,
ZC3HC1, ZFP36, ZFYVE28, ZFYVE9, ZGPAT, ZKSCAN3, ZMYND11, ZNF366, ZNF385A, ZNF536, ZNF675, ZNRF3

Link: http://amigo.geneontology.org/amigo/term/GO:0048585
